Set: CUX2
Species: Homo sapiens
Database: Harmonizome dataset JASPAR Predicted Human Transcription Factor Targets 2025
Description: cut-like homeobox 2. This gene encodes a protein which contains three CUT domains and a homeodomain; both domains are DNA-binding motifs. A similar gene, whose gene product possesses different DNA-binding activities, is located on chromosome on chromosome 7. Two pseudogenes of this gene have been identified on chromosomes 10 and 4. [provided by RefSeq, Jan 2013] (NCBI Entrez Gene Database, 23316)
Link: https://ncbi.nlm.nih.gov/gene/23316
Set type: transcription factor
Association: target gene-transcription factor associations predicted using known transcription factor binding site motifs
Measurement: association by computational motif search

Genes (409):
CRLF2, SLC39A13-AS1, H4C15, DLC1, FAM47B, EXOSC8, MMRN1, OPN1MW3, OR8K3, IL20RB, TRIM50, PRR20E, MMP27, KRTAP22-2, DDI2, OR11H1, SLC18A1, TFEC, JCAD, OR2L3, SLC25A46, OR52I1, ZFP42, TMEM214, TRO,
SCG5, KLHL15, SLTM, IGFL4, FUNDC2, TRIM74, FXN, OR8U1, WFDC11, FKBP6, RANGRF, ARID5B, OR11H12, SAMD9L, TMPRSS4, KLHDC1, SCHIP1, POLR2D, NUBP2, ZBTB38, H2BC4, SAMD9, OR1Q1, VN1R5, LEKR1,
CYLC1, AGTR1, MRPS14, PDE6H, SACM1L, ZNF234, ICOS, RNF138, SLC12A3, KDM4F, OOSP4B, TAS2R3, GJE1, FPGT-TNNI3K, API5, OR4K17, SFI1, MIER3, MECR, SLC5A12, MON1B, ANKRD55, FBF1, GHRH, OR4C46,
DEFB107B, RSL24D1, PCBP2, CTNNB1, NXPE2, HTN1, CLCA1, STPG2, HTN3, KRT12, SPDYE8, CXCL10, PM20D1, OR8D4, SYCP3, PPM1D, MIPEP, OR4C45, ARL5B, NSUN6, NYAP2, TRIM77, FCRLB, OR14C36, H3C7,
RPL15, ROCK2, OR10A5, IFNG, SAP18, RMND1, CSTF2T, DYNLRB2, DCAF8L2, ARRDC3, FABP5, SMR3B, CTXN3, ZFC3H1, SREBF2, AP1AR, NEO1, TMED1, IPO11, CDH12, OR6Y1, PBOV1, OR5B17, PLEKHA5, SSU72L6,
EYA4, CCNT2, RAB37, GABRA1, RORA, OR5D14, TMEM141, OR5D18, PCDHGB6, PATJ, SOFU1, TRIML2, TLCD5, OR5P3, SETSIP, OR2T10, LIPM, CDH18, BTN1A1, P2RY12, POLR3E, PKD2L2, PRAMEF7, CPB1, SLC5A7,
OR4C5, RAMACL, MBD3L2B, DUSP5, PDE8B, BNIP3L, OR6K6, LRRK2, SLC71A1, RNF141, STRIT1, IL13RA2, BUB1B-PAK6, RBM15, SNX24, TMEM202, OR1S1, GLMN, PAFAH1B1, LIPI, OR2K2, TMEM71, ZPLD1, MS4A12, LCE7A,
DEFB114, NMUR2, KRTAP19-7, FGF14, VIPR2, KLHL41, MRPL40, HRNR, ADGRL2, ATP11C, LMNB1, ELMO2, L3MBTL3, LMO7, N4BP1, TNKS2, TENT2, GARIN1B, RGS18, CSTA, ADH7, OR2A5, TRIM6-TRIM34, UNC5D, CCDC18,
OR7A17, LRIF1, CFI, TRPC6, PTRH2, NECAP1, PFDN4, SH3YL1, F13B, SCAND1, GLRX5, CLDN10, POLR3F, CHD1L, KRTAP19-8, CFHR4, DGUOK, OR14L1, ROS1, CEP55, CXXC4, SUMO4, DLX6, ZNF770, SNRNP35,
TAFA1, OR51L1, GDA, USP17L4, SLITRK5, LPXN, CALCRL, LURAP1L, DDX59-AS1, LSG1, TIGAR, FABP9, SULF1, GFRA1, GUCA1ANB-GUCA1A, TCP11, TCEANC2, TMEM59, OR7G2, ASB7, MS4A4A, ACSL3, IL1RAPL1, ZSCAN30, POLR1B,
TMEM74, SELENOI, REG1A, OR8D1, DUXB, ZNF474, ZNF475, GARIN2, CD300LD, BMP6, FMO3, LIMS1, GMNN, OR51B6, KRABD2, TRIM55, HSFX3, ERI1, BMP4, LDLRAD3, CTAGE8, CYTIP, PHEX, DHRS4, ZNF227,
TMPRSS11F, MGAT4C, DMAC1, ANAPC16, LRIT3, SMIM10, TLR10, OR8H2, MNS1, KERA, OR5K2, RPS6KA1, GSTO1, ANXA3, ISY1-RAB43, GTF2H2C, RPA4, DNAJB6, EBLN2, SMUG1, PHTF1, DNAJB14, THOP1, CD40LG, DUSP22,
BCL6, SLFN14, KRTAP6-3, TMEM94, OR7D4, OR5AR1, NSRP1, OR4C16, ZNF554, CNTN1, RPN2, NT5DC1, RGSL1, NDUFB4, MEP1A, TSLIG3B, RAB6C, UGT2B7, TBX21, OR12D1, GBP7, TMEM191B, PCED1B, ANKDD1A, FBXO28,
MLPH, VDAC3, ABT1, SEC11C, TMEM178A, CH25H, ZNF85, GLIPR1L1, ZAR1, FOXP3, TMPRSS11E, RGS21, HAO1, RABL6, PPP1R16B, SOD3, UBE2E3, IL21, RPTN, OTOG, IAPP, KRTAP19-4, ZNF585A, LY6G6F, MMP13,
SLF1, MMP12, PCDHA4, HRH4, NIFK, CWC27, FAM78A, AGPAT4, IL17F, CASP9, SPTA1, PCDHGA11, MRPL30, PPFIBP1, GABRA2, DSG4, LRRTM3, TMEM225, SLC1A3, KLRF1, HTATIP2, MBOAT4, COL4A6, FFAR3, TRIM43,
LMO1, KLRC4-KLRK1, CAPN13, PGAP1, KLF18, NME9, PREX2, TM4SF5, KRTAP23-1, FAM240B, SOCS4, EIF3E, CSRP1, TMLHE, OR2M5, UMPS, FAM156B, WDR17, VTA1, KRTAP19-3, UTP4, OR2F1, COBLL1, RFPL4AL1, RFPL4A,
RBMXL3, ERBIN, STAT2, NDRG1, SMPX, SPATA31G1, ABCA10, BBS12, CLEC1B
